# Cdc73/Paf1 complex

Organism: Sus scrofa
Source: Gene Ontology annotations
Aspect: cellular component
Evidence codes: IBA biological aspect of ancestor; IEA electronic annotation

A multiprotein complex that associates with RNA polymerase II and general RNA polymerase II transcription factor complexes and may be involved in both transcriptional initiation and elongation. In Saccharomyces the complex contains Paf1p, Cdc73p, Ctr9p, Rtf1p, and Leo1p.

Genes annotated directly (6):
- CDC73 (cell division cycle 73): part of, IEA; IBA
- CTR9 (CTR9 homolog, Paf1/RNA polymerase II complex component): colocalizes with, IEA | part of, IBA; IEA
- LEO1 (LEO1 homolog, Paf1/RNA polymerase II complex component): part of, IEA; IBA
- PAF1 (PAF1 homolog, Paf1/RNA polymerase II complex component): part of, IEA; IBA
- PEX2 (peroxisomal biogenesis factor 2): part of, IBA
- RTF1 (RTF1 homolog, Paf1/RNA polymerase II complex component): part of, IBA; IEA

Identifier: GO:0016593
Synonyms: Paf1 complex; Paf1p complex
Parent terms: is a transcription elongation factor complex; part of RNA polymerase II, holoenzyme
